growth hormone secreting pituitary adenoma
Drosophila melanogaster, Alliance of Genome Resources disease annotations

A pituitary tumor that secretes GROWTH HORMONE. In humans, excess HUMAN GROWTH HORMONE leads to ACROMEGALY.

Identifier: DOID:6255
Synonyms: acromegaly due to pituitary adenoma; ACROMEGALY DUE TO PITUITARY ADENOMA 1; familial somatotrophinoma; FIS; GH Secreting Pituitary Adenoma; GH-Secreting Pituitary Adenomas
Parent terms: is a functioning pituitary adenoma
Evidence codes: IEA electronic annotation

Associated genes (6):
- Adhr (Adh-related): marker via orthology, IEA based on HPGD (Hsa)
- CG18814 (uncharacterized protein): marker via orthology, IEA based on HPGD (Hsa)
- CG4842 (uncharacterized protein): marker via orthology, IEA based on HPGD (Hsa)
- Fbp2 (Fat body protein 2): marker via orthology, IEA based on HPGD (Hsa)
- Mnn1 (Menin 1): implicated via orthology, IEA based on Men1 (Mmu)
- Pdh (Photoreceptor dehydrogenase): marker via orthology, IEA based on HPGD (Hsa)
